# pleomorphic xanthoastrocytoma

Organism: Danio rerio
Source: Alliance of Genome Resources disease annotations
Evidence codes: IEA electronic annotation

A low grade glioma that is characterized by pleomorphic and lipidized cells expressing GFAP often surrounded by a reticulin network and eosinophilic granular bodies.

Associated genes (3):
- tsc1b (TSC complex subunit 1b): marker via orthology, IEA based on TSC1 (Hsa)
- tsc1a (TSC complex subunit 1a): marker via orthology, IEA based on TSC1 (Hsa)
- braf (B-Raf proto-oncogene, serine/threonine kinase): implicated via orthology, IEA based on BRAF (Hsa)

Identifier: DOID:4852
Synonyms: Pleomorphic Xantho-astrocytoma; PXA
Parent terms: is a low grade glioma
